Organism: Canis lupus familiaris
Source: Gene Ontology annotations
Aspect: biological process
Evidence codes: IEA electronic annotation

Genes annotated directly (1):
- FPGT (fucose-1-phosphate guanylyltransferase): involved in, IEA

Further genes annotated to more specific terms (4):
GMDS, SLC35C1, FCSK, GFUS

GO term: GDP-L-fucose biosynthetic process
The chemical reactions and pathways resulting in the formation of GDP-L-fucose, a substance composed of L-fucose in glycosidic linkage with guanosine diphosphate.
Identifier: GO:0042350
Synonyms: GDP-L-fucose anabolism; GDP-L-fucose biosynthesis; GDP-L-fucose formation; GDP-L-fucose synthesis
Parent terms: is a nucleotide-sugar biosynthetic process; is a GDP-L-fucose metabolic process
Child terms with annotated genes: 'de novo' GDP-L-fucose biosynthetic process (3); GDP-L-fucose salvage (3)
